Organism: Homo sapiens
Source: Gene Ontology annotations
Aspect: biological process
Evidence codes: IBA biological aspect of ancestor; IC inferred by curator; IEA electronic annotation; ISS sequence or structural similarity

Genes annotated directly (2):
- IGFBP2 (insulin like growth factor binding protein 2): involved in, IC PMID:19081843; ISS; IBA
- ZFAND2B (zinc finger AN1-type containing 2B): involved in, ISS; IEA

Genes annotated directly: involved in, IBA (5):
- IGFBP5 (insulin like growth factor binding protein 5)
- IGFBP6 (insulin like growth factor binding protein 6)
- IGFBP4 (insulin like growth factor binding protein 4)
- IGFBP1 (insulin like growth factor binding protein 1)
- IGFBP3 (insulin like growth factor binding protein 3)

Further genes annotated to more specific terms (16):
MIR1-1 CDH3 MIR29C NKX3-1 GHRH WNT1 GHRHR CILP INPPL1 THORLNC PHIP BMP2 MYORG GH1 BMP5 IGF1

GO term: regulation of insulin-like growth factor receptor signaling pathway
Any process that modulates the frequency, rate or extent of insulin-like growth factor receptor signaling.
Identifier: GO:0043567
Synonyms: regulation of IGF receptor signaling pathway; regulation of IGF receptor signalling pathway; regulation of insulin-like growth factor receptor signalling pathway
Parent terms: is a regulation of signal transduction
Regulates: regulates insulin-like growth factor receptor signaling pathway
Child terms with annotated genes: positive regulation of insulin-like growth factor receptor signaling pathway (9); negative regulation of insulin-like growth factor receptor signaling pathway (8)
